Organism: Saccharomyces cerevisiae S288C
Source: Gene Ontology annotations
Aspect: biological process
Evidence codes: IDA direct assay; IGI genetic interaction; IMP mutant phenotype

Genes annotated directly (3):
- SEN1 (DNA/RNA helicase SEN1): involved in, IMP PMID:41379861
- DMC1 (recombinase DMC1): involved in, IDA PMID:22955832
- FUN30 (DNA-dependent ATPase FUN30): involved in, IGI with EXO1 PMID:39613969; IMP PMID:39613969

GO term: double-strand break repair involved in meiotic recombination
The repair of double-strand breaks in DNA via homologous and nonhomologous mechanisms to reform a continuous DNA helix that contributes to reciprocal meiotic recombination.
Identifier: GO:1990918
Parent terms: is a double-strand break repair; is a meiotic cell cycle process; part of reciprocal meiotic recombination
